LIN54 (lin-54 DREAM MuvB core complex component)
Homo sapiens, ChEA3 tissue library, endocrine glands

Content: genes co-expressed with the factor in samples of this tissue

Co-expressed genes (300):
NUP58, ZBTB11, RASAL2, ZNF441, RBM15, NUFIP2, YES1, RLF, ZNF35, ARL5B, SOCS4, MTND4P32, RP4-814D15.1, CCNT1, NUP153, NEMP1, MFAP3, CHD1, HMGB1P14, RBM27, CELF1, KPNA4, SHOX2, RP11-393I2.2, ATAD2,
RRAGD, KLHL11, RBL1, RP11-767N6.2, ZNF654, MTND5P26, RALGAPA1P1, GAPVD1, C4orf46, RBM24, ZNF695, DDX6, ZNF887P, HASPIN, ADAM20, TMEM38B, ARHGAP5, MKLN1, FERMT2, GPR3, LCORL, LAMP2, CTBP2P8, DYRK3, RCOR1,
CTD-2540L5.9, M6PR, DDX20, RAB8B, ZNF473, NEU1, MTPN, ELL, DTL, ZFYVE1, VMA21, ZNF367, GNG12, RNGTT, GAS2L3, CTDSPL2, FAM111B, RPL21P121, BRAF, ZNF625, PDE12, HACD2, SLC39A14, AGFG1, SRFBP1,
ZBTB34, PLD6, GEM, ZNF800, E2F1, MAGEC2, ZNF292, CFHR3, ZNF627, NCR3LG1, OCLM, WDR49, RLIM, SAR1A, IFRD1, NPAT, PPP1R12A, BLZF1, MCM7, PUM1, B3GNT5, RP11-1070B7.3, MAGEA12, ZNF146, ZNF878,
CDC25A, ETF1, ZNF644, TAF5, PLEKHF2, CLTC, DNTTIP2, RAD17P2, TAF9, ARL8B, USP37, RRN3, RBM12, RP11-18B3.2, ANKRD17, BAZ1B, SLC19A2, SENP1, YWHAG, KIF24, SRPK2, CDK2, RP11-272L13.4, MYSM1, PVR,
ULBP3, RPRD1B, ZBTB6, XRCC3, ODC1, PTAR1, SYNJ1, ZNF317, RP11-225N10.3, MAGEA2, ATP6V1B2, CBX5P1, CBL, SGPP1, MARK2P8, REV3L, TEX10, RPL23AP30, COX6A1P2, MTATP6P19, TET3, PPP1R15A, SPAG9, GPNMB, KYAT1,
WNT16, ZNF433, DUTP2, ZSCAN20, SEC61A2, CXADR, SLK, FANCB, FERP1, RP11-392O18.2, AC004980.10, ADNP2, RP11-1070B7.2, TFRC, CTD-2666L21.2, ZNF484, PHB1P12, PPM1AP1, CKS1BP3, RP11-575G13.2, UBXN7, MAGEA3, PAICSP1, MTCYBP32, TTI1,
TET1P1, NFYA, MAGEA1, HEXB, CSAG1, AMD1, PEX13, MOB1A, SUCLA2P2, QSOX2, PAXBP1, RNF114, CHD8, SET, TAF4B, E2F3, ARL13B, MAGEA2B, KLHL26, ZKSCAN8, RP11-30H9.1, UBQLN1, XRCC2, AC006539.3, ZNF670,
AKAP9, HELLS, MXD1, FBXO33, AC073091.2, PWWP2A, LIN7C, SCML1, RPL7AP65, NCAPG2, DMRTA1, HIF1A, EAF1, ADAM17, ZNF281, ZNF324, RP11-235P11.1, BAG4, LARP1B, AC004980.7, PTBP3, RAD18, USP36, GCNT7, ONECUT2,
KLHL15, ZNF680P1, HNRNPK, INSYN2A, TNPO2, ADAM21, OR2L1P, TXNDC16, SMG1, USPL1, ALKBH1, PAGE2, RP11-959I15.1, ZBED6, UBR4, ZNF44, PPP2R2A, TRPC4, URB2, VAPA, KBTBD11-OT1, UTP20, BAZ1A, POLR3D, THAP12P3,
POU2F1, HEATR1, ILRUN, MCM10, ZNF300, UBE4A, EZH2, ATG14, TRMT61A, RP11-114M5.1, ZNF398, CTD-2561J22.2, PI4K2A, EPHA5, ZBTB10, PSEN1, KIRREL1, AC092641.2, SLC3A2, CTD-2269E23.2, ERCC6L, TYRO3P, SLC35A2, MMP16, PPM1D,
HBP1, RBBP5, SIRT1, TMPRSS15, ZNF805, FHIP1A, TOPORS, XPO6, CRYZP1, SEPTIN7P6, TRPM7, PAGE5, ZNF136, LTN1, ARRDC4, POLA1, FRAT2, ZNF625-ZNF20, TOR1B, ZNF844, FOXN2, KCTD7, UHMK1, DHX8, PTGS2
